GO term: execution phase of apoptosis
Species: Bos taurus
Database: Gene Ontology annotations
Description: A stage of the apoptotic process that starts with the controlled breakdown of the cell through the action of effector caspases or other effector molecules (e.g. cathepsins, calpains etc.). Key steps of the execution phase are rounding-up of the cell, retraction of pseudopodes, reduction of cellular volume (pyknosis), chromatin condensation, nuclear fragmentation (karyorrhexis), plasma membrane blebbing and fragmentation of the cell into apoptotic bodies. When the execution phase is completed, the cell has died.
Identifier: GO:0097194
Synonyms: execution phase of apoptotic process
Parent terms: is a cellular process; part of apoptotic process
Child terms with annotated genes: cellular component disassembly involved in execution phase of apoptosis (16); phosphatidylserine exposure on apoptotic cell surface (6)
Aspect: biological process
Evidence codes: IBA biological aspect of ancestor; IEA electronic annotation; ISS sequence or structural similarity

Genes annotated directly (3):
- BBC3 (BCL2 binding component 3): involved in, IBA; IEA
- CASP3 (caspase 3): involved in, IBA; IEA
- CIDEC (cell death inducing DFFA like effector c): involved in, ISS

Genes annotated directly: involved in, IEA (8):
TAOK1 AIFM3 STK24 CASP8 NFKBIZ CECR2 CTSD CASP7

Further genes annotated to more specific terms (22):
- TOP2A (DNA topoisomerase II alpha)
- XKR4 (XK related 4)
- NME1 (non-metastatic cells 1, protein (NM23A) expressed in)
- DNASE2B (deoxyribonuclease 2 beta)
- TRPC5 (transient receptor potential cation channel subfamily C member 5)
- FOXL2 (forkhead box L2)
- XKR7 (XK related 7)
- EXOG (exo/endonuclease G)
- ENDOG (endonuclease G)
- ACVR1C (activin A receptor type 1C)
- DICER1 (dicer 1, ribonuclease III)
- CDK5RAP3 (CDK5 regulatory subunit associated protein 3)
- ERN2 (endoplasmic reticulum to nucleus signaling 2)
- DNASE1L3 (deoxyribonuclease 1L3)
- DFFA (DNA fragmentation factor subunit alpha)
- BLCAP (BLCAP apoptosis inducing factor)
- PLSCR2 (phospholipid scramblase 1)
- VPS54 (VPS54 subunit of GARP complex)
- DNASE2 (deoxyribonuclease 2, lysosomal)
- XKR6 (XK related 6)
- DFFB (DNA fragmentation factor subunit beta)
- XKR8 (XK related 8)
